oocyte maturation
Canis lupus familiaris, Gene Ontology annotations

A developmental process, independent of morphogenetic (shape) change, that is required for an oocyte to attain its fully functional state. Oocyte maturation commences after reinitiation of meiosis commonly starting with germinal vesicle breakdown, and continues up to the second meiotic arrest prior to fertilization.

Identifier: GO:0001556
Parent terms: is a developmental process involved in reproduction; is a cell maturation; part of oocyte development
Child terms with annotated genes: meiotic cell cycle process involved in oocyte maturation (5)
Aspect: biological process
Evidence codes: IBA biological aspect of ancestor; IEA electronic annotation

Genes annotated directly (6):
- PABPC1L (poly(A) binding protein cytoplasmic 1 like): involved in, IBA; IEA
- WASHC5 (WASH complex subunit 5): involved in, IEA
- ZAR1L (zygote arrest 1 like): involved in, IBA; IEA
- MOS (MOS proto-oncogene, serine/threonine kinase): involved in, IEA
- RAB24 (RAB24, member RAS oncogene family): involved in, IEA
- ZAR1 (zygote arrest 1): involved in, IBA

Further genes annotated to more specific terms (5):
- EDN1 (endothelin 1)
- EDNRA (endothelin receptor type A)
- LSM14B (LSM family member 14B)
- NPPC (natriuretic peptide C)
- NPR2 (natriuretic peptide receptor 2)
